Organism: Caenorhabditis elegans
Source: Gene Ontology annotations
Aspect: biological process
Evidence codes: IBA biological aspect of ancestor; IEA electronic annotation

Genes annotated directly (2):
- ppcd-1 (Flavoprotein domain-containing protein): involved in, IBA
- Y71H2AM.6 (DNA/pantothenate metabolism flavoprotein C-terminal domain-containing protein;Myotubularin phosphatase domain-containing protein): involved in, IBA

Genes annotated directly: involved in, IEA; IBA (4):
- Y65B4A.8 (Cytidyltransferase-like domain-containing protein)
- T05G5.5 (Dephospho-CoA kinase)
- pnk-1 (Pantothenate kinase;pantothenate kinase)
- pnk-4 (4'-phosphopantetheine phosphatase)

GO term: coenzyme A biosynthetic process
The chemical reactions and pathways resulting in the formation of coenzyme A, 3'-phosphoadenosine-(5')diphospho(4')pantatheine, an acyl carrier in many acylation and acyl-transfer reactions in which the intermediate is a thiol ester.
Identifier: GO:0015937
Synonyms: CoA biosynthesis; coenzyme A anabolism; coenzyme A biosynthesis; coenzyme A formation; coenzyme A synthesis
Parent terms: is a coenzyme A metabolic process; is a sulfur compound biosynthetic process; is a purine-containing compound biosynthetic process; is a nucleoside phosphate biosynthetic process
